Organism: Gallus gallus
Source: Gene Ontology annotations
Aspect: molecular function
Evidence codes: IBA biological aspect of ancestor; IEA electronic annotation

Genes annotated directly (1):
- MOCS3 (molybdenum cofactor synthesis 3): enables, IBA; IEA

GO term: URM1 activating enzyme activity
Catalysis of the activation of the small ubiquitin-related modifier URM1, through the formation of an ATP-dependent high-energy thiolester bond.
Identifier: GO:0042292
Parent terms: is a ubiquitin-like modifier activating enzyme activity
